NR5A1 (nuclear receptor subfamily 5 group A member 1)
Homo sapiens, ChEA3 tissue library, liver

Content: genes co-expressed with the factor in samples of this tissue

Co-expressed genes (300):
MATN3, STAR, TNNI2, FDXR, COLGALT2, SPRR2B, QPCT, GXYLT1P1, CYP11B1, CYP4F29P, AC018463.5, CST4, CYP2W1, CRLF1, KLHL14, DHRS2, KRTAP6-1, AP000351.13, EPOP, COL9A3, TOMM34, RP11-146E13.5, TLX2, ZNF114P1, RP11-241F15.7,
GPHA2, TAS1R1, TMEM59L, KB-1125A3.14, RP11-374I15.1, TIMM8BP1, KRTAP3-1, KCNK3, SNX5, NALF2, C20orf204, ETV4, RP11-241F15.9, KRT37, ASPSCR1, CHGB, CACNA2D4, OR6C69P, PRPF6, SP5, SNX18P12, TRH, RP13-395E19.2, HOXD1, LCE2C,
BPIFB6, SNX18P3, ATIC, PYCR1, RP11-1281K21.1, CYP11A1, MAMSTR, TBX4, IL17B, SCARB1, SRY, SPHK1, WFIKKN2, ISL2, AC090774.2, MRGPRX4, CYB5B, INHA, DDX27, SOX12, RP11-496I2.5, RCOR2, PRSS56, CIMIP2B, GALR2,
CLIC4P2, SMYD5, RP4-614C10.3, NSMF, SLC22A31, LGALS7B, FAM43B, CYP4F35P, RSL1D1, CYP4F44P, FAM181A, DNAH17, MOB4, KB-1125A3.13, EVX1, RP11-344E13.1, RP4-595K12.2, EPB41L1, RXFP3, SLC4A11, CCDC86, SNRPB, AIFM3, SOX9, FARP1,
RALY, NOB1, RPL12P4, RASGRF1, AC254952.1, ARFGAP1, HSPD1P14, CACNA1S, GNG4, CPNE1, RP11-168A11.4, RASGRF2, LL22NC03-22A12.9, FAR2P1, BNIP3P2, WDR46, PHB1P4, ASB4, OTOS, DLX6, AL022345.7, HSP90AB1, CX3CL1, NUCLEOLIN, ISM2,
COL9A2, AP000350.7, SEPTIN9, S100A1, SEMA6B, HEY1, MYOM3, SMYD3, IPO4, EIF2B4, RP11-62C3.10, TMEM89, PEG3, NPM3, POLR2D, NUDC, FOXQ1, DGKK, EML4, POU4F1, TSPY5P, SEMA3B, CFAP144, SMARCD2, RPS27A,
TPD52L2, SYP, RPL27, CCDC137, RSL24D1P6, PNKDP1, FSTL4, TFB1M, PSMB5, GMPR2, RPS12, NOTUM, IGLVIVOR22-1, MPHOSPH10, STK32C, AC116050.1, SSB, RPL9P8, ZNF503, NT5DC2, TGIF2, BMP4, ZNF280A, ARSI, GSPT1,
TMEM221, PRMT5, RP11-356I18.1, NRBP1, RPS7, EEF1E1P1, TEX101, LDLRAD1, ALYREF, EEF1B2, ZCCHC3, ANO7, HMX2, RAD1P1, ZNF444P1, CARD9, FERMT1, MRGBP, NPM2, THAP4, AIFM2, GIP, CEP131, EIF3C, CTD-2060C23.1,
CHST10, CCT4, TTC27, ETV5, NKD1, PTCHD4, ELF5, CCT7, E2F6, TOMM20, FAM166AP4, TEAD4, ZNF890P, SNX18P13, VN1R108P, BNIP3P6, MYBPHL, RP11-895M11.2, ZNRF3, UBFD1, RP11-757O6.6, OTX1, NDUFB2P1, CCDC116, BRD7,
POLR3E, SSC4D, BEST4, FBXO2, PLA2G2E, NCOA5, CNP, PHYHIPL, RP11-807E13.3, TRPC4AP, RP11-530A18.1, PRMT1, DOK6, CYP11B2, DNAJC7, PLA2G3, CTB-50L17.10, RPS3AP24, EIF5B, ALDH1A2, STK25, TRIM42, LCN15, AHSA1, HNRNPA3,
KAZN, LGR5, EIF4EBP2P1, CHRNA3, CAMK2N1, ADRA2C, ATP2A1, OLA1, FAM149B1P1, OR2F1, NME1, NAGPA, CNGA2, RP11-959I15.1, NOMO1, RMI2, LA16C-60G3.6, CTD-2369P2.12, AEN, SPMIP9, RPS3AP26, RP11-261B23.1, SRP68, TBC1D4, CTC-448F2.6,
CCL22, PFDN4, DCTN5, WIF1, RP11-23J9.3, FAM169A, RP1-288M22.1, CTD-2224J9.4, COASY, SNX25P1, NGDN, ITPA, BPIFB2, RP11-179H18.5, RP11-241F15.1, MAPRE1, CABIN1, DGAT2L7P, SBK2, FTSJ3, SAPCD2, RANBP3, AL357140.1, MAP3K15, DCTPP1
